STAT1 (signal transducer and activator of transcription 1) (part 5 of 5)
Homo sapiens, TFLink, small- and large-scale evidence

Targets, continued:
SRRM3, SRRM4, SRRM5, SRRT, SRSF1, SRSF10, SRSF11, SRSF2, SRSF3, SRSF4, SRSF5, SRSF6, SRSF7, SRSF8, SRSF9, SRXN1, SS18, SS18L1, SS18L2, SSB, SSBP1, SSBP2, SSBP3, SSBP4, SSC4D,
SSC5D, SSH1, SSH2, SSH3, SSNA1, SSPN, SSPOP, SSR1, SSR2, SSR3, SSR4, SSRP1, SSTR1, SSTR2, SSTR3, SSTR5, SSU72, SSUH2, SSX2IP, ST13, ST18, ST20, ST3GAL1, ST3GAL2, ST3GAL3,
ST3GAL4, ST3GAL5, ST3GAL6, ST6GAL1, ST6GAL2, ST6GALNAC1, ST6GALNAC2, ST6GALNAC3, ST6GALNAC4, ST6GALNAC6, ST7, ST7L, ST8SIA1, ST8SIA4, ST8SIA6, STAB1, STAB2, STAC, STAC3, STAG1, STAG2, STAG3, STAM, STAM2, STAMBP,
STAMBPL1, STAP1, STAP2, STAR, STARD10, STARD13, STARD3, STARD3NL, STARD4, STARD5, STARD6, STARD7, STARD8, STARD9, STAT1, STAT2, STAT3, STAT4, STAT5A, STAT5B, STAT6, STAU1, STAU2, STC1, STC2,
STEAP1, STEAP1B, STEAP2, STEAP3, STEAP4, STEEP1, STIL, STIM1, STIM2, STIMATE, STIMATE-MUSTN1, STING1, STIP1, STK10, STK11, STK11IP, STK16, STK17A, STK17B, STK24, STK25, STK26, STK3, STK32A, STK32B,
STK32C, STK33, STK35, STK36, STK38, STK38L, STK4, STK40, STKLD1, STMN1, STMN3, STMP1, STN1, STOM, STOML1, STOML2, STOML3, STON2, STOX1, STOX2, STPG1, STPG2, STRA6, STRADA, STRADB,
STRAP, STRBP, STRIP1, STRIP2, STRN, STRN3, STRN4, STT3A, STT3B, STUB1, STUM, STX10, STX11, STX12, STX16, STX16-NPEPL1, STX17, STX18, STX1B, STX2, STX3, STX4, STX5, STX6, STX7,
STX8, STXBP1, STXBP2, STXBP3, STXBP4, STXBP5, STXBP5L, STXBP6, STYK1, STYX, STYXL1, SUB1, SUCLA2, SUCLG1, SUCLG2, SUCNR1, SUCO, SUDS3, SUFU, SUGCT, SUGP1, SUGP2, SUGT1, SULF2, SULT1A1,
SULT1A2, SULT1B1, SULT2B1, SULT4A1, SULT6B1, SUMF1, SUMF2, SUMO1, SUMO2, SUMO3, SUMO4, SUN1, SUN2, SUN5, SUOX, SUPT16H, SUPT20H, SUPT3H, SUPT4H1, SUPT5H, SUPT6H, SUPT7L, SUPV3L1, SURF1, SURF2,
SURF4, SURF6, SUSD1, SUSD3, SUSD4, SUSD6, SUV39H1, SUV39H2, SUZ12, SV2B, SVBP, SVEP1, SVIL, SVIP, SVOP, SVOPL, SWAP70, SWI5, SWSAP1, SWT1, SYAP1, SYCE1L, SYCE2, SYCE3, SYCP2,
SYCP2L, SYDE1, SYDE2, SYF2, SYK, SYMPK, SYN1, SYN3, SYNC, SYNCRIP, SYNDIG1L, SYNE1, SYNE2, SYNE4, SYNGAP1, SYNGR1, SYNGR2, SYNGR4, SYNJ1, SYNJ2, SYNJ2BP, SYNJ2BP-COX16, SYNM, SYNPO, SYNPO2,
SYNRG, SYP, SYPL1, SYPL2, SYS1, SYS1-DBNDD2, SYT1, SYT11, SYT12, SYT13, SYT14, SYT15, SYT17, SYT5, SYT6, SYT7, SYT8, SYTL1, SYTL2, SYTL3, SYTL4, SYVN1, SZRD1, SZT2, TAB1,
TAB2, TAB3, TAC3, TACC1, TACC2, TACC3, TACO1, TACR1, TACR2, TADA1, TADA2B, TADA3, TAF1, TAF10, TAF11, TAF12, TAF13, TAF15, TAF1A, TAF1B, TAF1C, TAF1D, TAF2, TAF3, TAF4,
TAF4B, TAF5, TAF5L, TAF6, TAF6L, TAF7, TAF8, TAF9, TAF9B, TAFA2, TAFA3, TAFAZZIN, TAGAP, TAGLN, TAGLN2, TAL1, TALDO1, TAMALIN, TAMM41, TANC1, TANGO2, TANGO6, TANK, TAOK1, TAOK2,
TAOK3, TAP1, TAP2, TAPBP, TAPBPL, TAPT1, TARBP1, TARBP2, TARDBP, TARM1, TARS1, TARS2, TARS3, TAS1R1, TAS1R3, TAS2R14, TASL, TASOR, TASOR2, TASP1, TATDN1, TATDN2, TATDN3, TAX1BP1, TAX1BP3,
TBATA, TBC1D1, TBC1D10A, TBC1D10B, TBC1D10C, TBC1D12, TBC1D13, TBC1D14, TBC1D15, TBC1D16, TBC1D17, TBC1D19, TBC1D2, TBC1D20, TBC1D22A, TBC1D22B, TBC1D23, TBC1D24, TBC1D25, TBC1D2B, TBC1D30, TBC1D31, TBC1D32, TBC1D4, TBC1D5,
TBC1D7, TBC1D8, TBC1D8B, TBC1D9, TBC1D9B, TBCA, TBCB, TBCC, TBCCD1, TBCD, TBCE, TBCEL, TBCK, TBK1, TBKBP1, TBL1X, TBL1XR1, TBL2, TBL3, TBP, TBPL1, TBR1, TBX10, TBX19, TBX2,
TBX20, TBX21, TBX3, TBX4, TBX6, TBXA2R, TBXAS1, TCAF1, TCAF2C, TCAIM, TCAP, TCEA1, TCEA2, TCEAL4, TCEAL8, TCEAL9, TCEANC, TCEANC2, TCERG1, TCF12, TCF19, TCF20, TCF23, TCF25, TCF3,
TCF4, TCF7, TCF7L1, TCF7L2, TCFL5, TCHP, TCIRG1, TCN1, TCN2, TCOF1, TCP1, TCP10L, TCP11L1, TCP11L2, TCTA, TCTN1, TCTN2, TCTN3, TDG, TDO2, TDP1, TDP2, TDRD10, TDRD15, TDRD3,
TDRD7, TDRKH, TEAD1, TEAD2, TEAD3, TEAD4, TEC, TECPR1, TECPR2, TECR, TECTB, TEDC1, TEDC2, TEF, TEFM, TEKT1, TEKT3, TELO2, TEN1, TENM2, TENM3, TENM4, TENT2, TENT4A, TENT4B,
TENT5A, TENT5B, TENT5C, TENT5D, TEP1, TEPSIN, TERF1, TERF2, TERF2IP, TERT, TES, TESC, TESK1, TESK2, TESMIN, TESPA1, TET1, TET2, TET3, TEX10, TEX14, TEX15, TEX19, TEX2, TEX22,
TEX261, TEX264, TEX28, TEX29, TEX30, TEX35, TEX38, TEX9, TFAM, TFAP2A, TFAP2C, TFAP2E, TFAP4, TFB1M, TFB2M, TFCP2, TFCP2L1, TFDP1, TFDP2, TFE3, TFEB, TFEC, TFF1, TFG, TFIP11,
TFPI, TFPI2, TFPT, TFR2, TFRC, TG, TGDS, TGFA, TGFB1, TGFB1I1, TGFB2, TGFB3, TGFBI, TGFBR1, TGFBR2, TGFBR3, TGFBR3L, TGFBRAP1, TGIF1, TGIF2, TGIF2-RAB5IF, TGM1, TGM2, TGM5, TGOLN2,
TGS1, THADA, THAP1, THAP10, THAP11, THAP12, THAP2, THAP3, THAP4, THAP5, THAP6, THAP7, THAP8, THAP9, THBD, THBS1, THBS3, THBS4, THEM4, THEM6, THEMIS, THEMIS2, THG1L, THNSL1, THNSL2,
THOC1, THOC2, THOC3, THOC5, THOC6, THOC7, THOP1, THPO, THRA, THRAP3, THRB, THRSP, THSD1, THSD4, THSD7B, THTPA, THUMPD1, THUMPD2, THUMPD3, THY1, THYN1, TIA1, TIAL1, TIAM1, TIAM2,
TICAM1, TICAM2, TICRR, TIE1, TIFA, TIFAB, TIGAR, TIGD1, TIGD2, TIGD3, TIGD4, TIGD5, TIGD6, TIGD7, TIGIT, TIMCC, TIMD4, TIMELESS, TIMM10, TIMM10B, TIMM13, TIMM17A, TIMM17B, TIMM21, TIMM22,
TIMM23, TIMM23B, TIMM29, TIMM44, TIMM50, TIMM8A, TIMM8B, TIMM9, TIMMDC1, TIMP1, TIMP2, TIMP3, TIMP4, TINAGL1, TINCR, TINF2, TIPARP, TIPE1, TIPE2, TIPE3, TIPIN, TIPRL, TIRAP, TJAP1, TJP1,
TJP2, TJP3, TK1, TK2, TKFC, TKT, TLCD1, TLCD2, TLCD3A, TLCD3B, TLCD4, TLCD4-RWDD3, TLCD5, TLDC2, TLE1, TLE2, TLE3, TLE4, TLE5, TLE6, TLE7, TLK1, TLK2, TLL2, TLN1,
TLN2, TLNRD1, TLR1, TLR10, TLR2, TLR3, TLR4, TLR5, TLR6, TLR7, TLR8, TLX3, TM2D1, TM2D2, TM2D3, TM4SF1, TM4SF19, TM4SF4, TM4SF5, TM6SF1, TM7SF2, TM7SF3, TM9SF1, TM9SF2, TM9SF3,
TM9SF4, TMA16, TMA7, TMBIM1, TMBIM4, TMBIM6, TMC1, TMC2, TMC4, TMC5, TMC6, TMC7, TMC8, TMCC1, TMCC2, TMCC3, TMCO1, TMCO2, TMCO4, TMCO6, TMED1, TMED10, TMED2, TMED3, TMED4,
TMED5, TMED7, TMED8, TMED9, TMEM100, TMEM101, TMEM102, TMEM105, TMEM106A, TMEM106B, TMEM106C, TMEM107, TMEM108, TMEM109, TMEM11, TMEM115, TMEM116, TMEM117, TMEM120A, TMEM120B, TMEM121, TMEM121B, TMEM123, TMEM126A, TMEM126B,
TMEM127, TMEM128, TMEM129, TMEM130, TMEM131, TMEM131L, TMEM132A, TMEM132B, TMEM132C, TMEM134, TMEM135, TMEM138, TMEM139, TMEM140, TMEM141, TMEM143, TMEM144, TMEM147, TMEM14A, TMEM14B, TMEM14C, TMEM150A, TMEM150B, TMEM150C, TMEM151B,
TMEM154, TMEM156, TMEM158, TMEM160, TMEM161A, TMEM161B, TMEM164, TMEM165, TMEM167A, TMEM167B, TMEM168, TMEM169, TMEM170A, TMEM170B, TMEM175, TMEM176A, TMEM176B, TMEM177, TMEM178B, TMEM179B, TMEM18, TMEM181, TMEM182, TMEM183A, TMEM184A,
TMEM184B, TMEM184C, TMEM185A, TMEM185B, TMEM186, TMEM187, TMEM191B, TMEM191C, TMEM192, TMEM198, TMEM200B, TMEM201, TMEM203, TMEM204, TMEM205, TMEM208, TMEM209, TMEM214, TMEM216, TMEM217, TMEM218, TMEM219, TMEM221, TMEM222, TMEM223,
TMEM229B, TMEM230, TMEM231, TMEM232, TMEM234, TMEM237, TMEM238, TMEM239, TMEM240, TMEM242, TMEM243, TMEM245, TMEM248, TMEM25, TMEM250, TMEM253, TMEM254, TMEM255B, TMEM256, TMEM256-PLSCR3, TMEM258, TMEM259, TMEM260, TMEM263, TMEM266,
TMEM267, TMEM268, TMEM271, TMEM272, TMEM273, TMEM278, TMEM33, TMEM35B, TMEM37, TMEM38A, TMEM38B, TMEM39A, TMEM39B, TMEM40, TMEM41A, TMEM41B, TMEM42, TMEM43, TMEM44, TMEM45A, TMEM47, TMEM50A, TMEM50B, TMEM51, TMEM52,
TMEM52B, TMEM53, TMEM54, TMEM59, TMEM59L, TMEM60, TMEM62, TMEM63A, TMEM63B, TMEM63C, TMEM64, TMEM65, TMEM67, TMEM68, TMEM69, TMEM70, TMEM71, TMEM79, TMEM80, TMEM82, TMEM86A, TMEM87A, TMEM87B, TMEM9, TMEM91,
TMEM92, TMEM94, TMEM95, TMEM97, TMEM98, TMEM9B, TMF1, TMIE, TMIGD3, TMLHE, TMOD1, TMOD3, TMPO, TMPPE, TMPRSS11F, TMPRSS13, TMPRSS15, TMPRSS3, TMPRSS5, TMPRSS6, TMPRSS9, TMSB10, TMSB15A, TMSB15B, TMSB4X,
TMT1A, TMT1B, TMTC1, TMTC2, TMTC3, TMTC4, TMUB1, TMUB2, TMX1, TMX2, TMX3, TMX4, TNC, TNF, TNFAIP1, TNFAIP2, TNFAIP3, TNFAIP6, TNFAIP8, TNFRSF10A, TNFRSF10B, TNFRSF10C, TNFRSF10D, TNFRSF11A, TNFRSF12A,
TNFRSF13C, TNFRSF14, TNFRSF18, TNFRSF19, TNFRSF1A, TNFRSF1B, TNFRSF21, TNFRSF25, TNFRSF4, TNFRSF6B, TNFRSF8, TNFRSF9, TNFSF10, TNFSF11, TNFSF12, TNFSF13, TNFSF13B, TNFSF14, TNFSF15, TNFSF18, TNFSF4, TNFSF8, TNFSF9, TNIK, TNIP1,
TNIP2, TNIP3, TNK2, TNKS, TNKS2, TNNC1, TNNC2, TNNI1, TNNI2, TNNI3, TNNI3K, TNNT1, TNNT2, TNPO1, TNPO2, TNPO3, TNR, TNRC18, TNRC6A, TNRC6B, TNRC6C, TNS1, TNS2, TNS3, TNS4,
TNXB, TOB1, TOB2, TOE1, TOGARAM1, TOGARAM2, TOLLIP, TOM1, TOM1L1, TOM1L2, TOMM20, TOMM20L, TOMM22, TOMM34, TOMM40, TOMM40L, TOMM5, TOMM6, TOMM7, TOMM70, TONSL, TOP1, TOP1MT, TOP2A, TOP2B,
TOP3A, TOP3B, TOP6BL, TOPBP1, TOPORS, TOR1A, TOR1AIP1, TOR1AIP2, TOR1B, TOR2A, TOR3A, TOR4A, TOX, TOX2, TOX4, TP53, TP53BP1, TP53BP2, TP53I11, TP53I13, TP53I3, TP53INP1, TP53INP2, TP53RK, TP53TG5,
TP63, TP73, TPBG, TPCN1, TPCN2, TPD52, TPD52L1, TPD52L2, TPGS1, TPGS2, TPH2, TPI1, TPK1, TPM1, TPM2, TPM3, TPM4, TPMT, TPP1, TPP2, TPPP, TPPP2, TPPP3, TPR, TPRA1,
TPRG1, TPRG1L, TPRKB, TPRN, TPST1, TPST2, TPT1, TPX2, TRA2A, TRA2B, TRABD, TRABD2A, TRABD2B, TRADD, TRAF1, TRAF2, TRAF3, TRAF3IP2, TRAF3IP3, TRAF4, TRAF5, TRAF6, TRAF7, TRAFD1, TRAIP,
TRAJ34, TRAJ35, TRAJ5, TRAJ52, TRAJ56, TRAJ6, TRAJ7, TRAK1, TRAK2, TRAM1, TRAM2, TRANK1, TRAP1, TRAPPC1, TRAPPC10, TRAPPC11, TRAPPC12, TRAPPC13, TRAPPC14, TRAPPC2, TRAPPC2B, TRAPPC2L, TRAPPC3, TRAPPC3L, TRAPPC4,
TRAPPC5, TRAPPC6A, TRAPPC6B, TRAPPC8, TRAPPC9, TRAV13-1, TRAV13-2, TRAV26-1, TRAV38-2DV8, TRAV39, TRAV6, TRAV8-1, TRAV8-2, TRAV8-3, TRAV8-6, TRBV14, TRBV27, TRBV30, TRBV5-3, TRBV6-7, TRBV7-3, TRDJ1, TRDMT1, TRDV3, TREM1,
TREM2, TREML2, TRERF1, TREX1, TREX2, TRGJ1, TRGJP, TRGJP1, TRGJP2, TRGV1, TRGV10, TRGV2, TRGV3, TRGV5, TRGV9, TRHDE, TRIAP1, TRIB1, TRIB2, TRIB3, TRIM11, TRIM13, TRIM14, TRIM15, TRIM16,
TRIM16L, TRIM17, TRIM2, TRIM21, TRIM22, TRIM23, TRIM24, TRIM25, TRIM26, TRIM27, TRIM28, TRIM29, TRIM3, TRIM31, TRIM32, TRIM33, TRIM34, TRIM35, TRIM36, TRIM37, TRIM38, TRIM39, TRIM4, TRIM40, TRIM41,
TRIM44, TRIM45, TRIM46, TRIM47, TRIM5, TRIM52, TRIM56, TRIM59, TRIM6, TRIM6-TRIM34, TRIM61, TRIM62, TRIM65, TRIM66, TRIM67, TRIM68, TRIM69, TRIM7, TRIM71, TRIM8, TRIM9, TRIML2, TRIO, TRIOBP, TRIP10,
TRIP11, TRIP12, TRIP13, TRIP4, TRIP6, TRIQK, TRIR, TRIT1, TRMO, TRMT1, TRMT10A, TRMT10B, TRMT10C, TRMT11, TRMT112, TRMT13, TRMT1L, TRMT2A, TRMT2B, TRMT44, TRMT5, TRMT6, TRMT61A, TRMT61B, TRMT9B,
TRMU, TRNAU1AP, TRNP1, TRNT1, TRO, TROAP, TRPC1, TRPC3, TRPC4AP, TRPC7, TRPM2, TRPM4, TRPM5, TRPM7, TRPS1, TRPT1, TRPV1, TRPV2, TRPV3, TRRAP, TRUB1, TRUB2, TSACC, TSC1, TSC2,
TSC22D1, TSC22D2, TSC22D3, TSC22D4, TSEN15, TSEN2, TSEN34, TSEN54, TSFM, TSG101, TSGA10, TSHR, TSHZ1, TSHZ3, TSKU, TSLIG1, TSLIG2, TSLIG3A, TSLIG3B, TSLIG3C, TSLP, TSN, TSNARE1, TSNAX, TSNAX-DISC1,
TSNAXIP1, TSPAN1, TSPAN10, TSPAN12, TSPAN13, TSPAN14, TSPAN15, TSPAN16, TSPAN17, TSPAN18, TSPAN19, TSPAN2, TSPAN3, TSPAN31, TSPAN32, TSPAN33, TSPAN4, TSPAN5, TSPAN6, TSPAN7, TSPAN8, TSPAN9, TSPEAR, TSPO, TSPOAP1,
TSPYL1, TSPYL2, TSPYL4, TSR1, TSR2, TSR3, TSSC4, TSSK2, TSSK3, TSSK6, TST, TSTD1, TSTD2, TSTD3P, TTBK1, TTBK2, TTC1, TTC12, TTC13, TTC14, TTC16, TTC17, TTC19, TTC21A, TTC21B,
TTC22, TTC23, TTC24, TTC27, TTC28, TTC3, TTC31, TTC32, TTC33, TTC38, TTC39A, TTC39B, TTC39C, TTC4, TTC5, TTC6, TTC7A, TTC7B, TTC8, TTC9, TTC9B, TTC9C, TTF1, TTF2, TTI1,
TTI2, TTK, TTL, TTLL1, TTLL11, TTLL12, TTLL13, TTLL3, TTLL4, TTLL5, TTLL7, TTLL9, TTPAL, TTYH1, TTYH2, TTYH3, TUBA1A, TUBA1B, TUBA1C, TUBA4A, TUBA4B, TUBB, TUBB2A, TUBB2B, TUBB3,
TUBB4B, TUBB6, TUBB8, TUBD1, TUBE1, TUBG1, TUBG2, TUBGCP2, TUBGCP3, TUBGCP4, TUBGCP5, TUBGCP6, TUFM, TUFT1, TULP2, TULP3, TULP4, TUNAR, TUSC1, TUSC2, TUSC3, TUT1, TUT4, TUT7, TVP23A,
TVP23B, TVP23C, TWF1, TWF2, TWIST1, TWNK, TWSG1, TXK, TXLNA, TXLNB, TXLNG, TXN, TXN2, TXNDC11, TXNDC12, TXNDC15, TXNDC16, TXNDC17, TXNDC5, TXNDC8, TXNDC9, TXNIP, TXNL1, TXNL4A, TXNL4B,
TXNRD1, TXNRD2, TXNRD3, TYK2, TYMP, TYMS, TYRO3, TYROBP, TYSND1, TYW1, TYW1B, TYW2, TYW3, TYW5, TZMP1, U2AF1, U2AF1L4, U2AF2, U2SURP, UACA, UAP1, UAP1L1, UBA1, UBA2, UBA3,
UBA5, UBA52, UBA6, UBA7, UBAC1, UBAC2, UBALD1, UBALD2, UBAP1, UBAP1L, UBAP2, UBAP2L, UBASH3A, UBASH3B, UBB, UBC, UBD, UBE2A, UBE2B, UBE2C, UBE2D1, UBE2D2, UBE2D3, UBE2D4, UBE2E1,
UBE2E2, UBE2E3, UBE2F, UBE2F-SCLY, UBE2G1, UBE2G2, UBE2H, UBE2I, UBE2J1, UBE2J2, UBE2K, UBE2L3, UBE2L5, UBE2L6, UBE2M, UBE2N, UBE2O, UBE2Q1, UBE2Q2, UBE2R2, UBE2S, UBE2T, UBE2V1, UBE2V2, UBE2W,
UBE2Z, UBE3A, UBE3B, UBE3C, UBE3D, UBE4A, UBE4B, UBFD1, UBIAD1, UBL3, UBL4A, UBL5, UBL7, UBLCP1, UBN1, UBN2, UBOX5, UBP1, UBQLN1, UBQLN2, UBQLN4, UBR1, UBR2, UBR3, UBR4,
UBR5, UBR7, UBTD1, UBTD2, UBTF, UBXN1, UBXN10, UBXN11, UBXN2A, UBXN2B, UBXN4, UBXN6, UBXN7, UBXN8, UCHL3, UCHL5, UCK1, UCK2, UCKL1, UCN, UCN2, UCP2, UEVLD, UFC1, UFD1,
UFL1, UFM1, UFSP1, UFSP2, UGCG, UGDH, UGGT1, UGGT2, UGP2, UGT1A1, UGT1A5, UGT8, UHMK1, UHRF1, UHRF2, UIMC1, ULBP1, ULBP2, ULBP3, ULK1, ULK2, ULK3, ULK4, UMAD1, UMODL1,
UMPS, UNC119, UNC119B, UNC13A, UNC13B, UNC13D, UNC45A, UNC50, UNC5A, UNC5B, UNC5C, UNC5CL, UNC79, UNC80, UNC93B1, UNG, UNK, UNKL, UPF1, UPF2, UPF3A, UPF3B, UPK1A, UPK2, UPK3A,
UPK3BL1, UPP1, UPP2, UPRT, UQCC1, UQCC2, UQCC3, UQCC4, UQCC5, UQCC6, UQCR10, UQCR11, UQCRB, UQCRC1, UQCRC2, UQCRFS1, UQCRH, UQCRQ, URB1, URB2, URGCP, URGCP-MRPS24, URI1, URM1, UROD,
UROS, USB1, USE1, USF1, USF2, USF3, USH1G, USHBP1, USO1, USP1, USP10, USP11, USP12, USP13, USP14, USP15, USP16, USP19, USP2, USP20, USP21, USP22, USP24, USP25, USP27X,
USP28, USP3, USP30, USP31, USP32, USP33, USP34, USP35, USP36, USP37, USP38, USP39, USP4, USP40, USP42, USP43, USP44, USP45, USP46, USP47, USP48, USP49, USP5, USP50, USP51,
USP53, USP54, USP6NL, USP7, USP8, USP9X, USPL1, UST, UTP11, UTP14A, UTP15, UTP18, UTP20, UTP23, UTP25, UTP3, UTP4, UTP6, UTRN, UTS2, UTS2B, UTS2R, UVRAG, UVSSA, UXS1,
UXT, VAC14, VAMP1, VAMP2, VAMP3, VAMP4, VAMP5, VAMP7, VAMP8, VANGL1, VANGL2, VAPA, VAPB, VARS1, VARS2, VASH1, VASH2, VASN, VASP, VAT1, VAV1, VAV2, VAV3, VAX2, VCAM1,
VCAN, VCF1, VCF2, VCL, VCP, VCPIP1, VCPKMT, VDAC1, VDAC2, VDAC3, VDR, VEGFA, VEGFB, VEGFC, VENTX, VEPH1, VEZF1, VEZT, VGF, VGLL3, VGLL4, VHL, VILL, VIM, VIP,
VIPAS39, VIPR1, VIRMA, VIT, VKORC1, VKORC1L1, VLDLR, VMA12, VMA21, VMA22, VMAC, VMO1, VMP1, VNN1, VNN2, VNN3P, VOPP1, VPS11, VPS13A, VPS13B, VPS13C, VPS13D, VPS16, VPS18, VPS25,
VPS26A, VPS26B, VPS26C, VPS28, VPS29, VPS33A, VPS33B, VPS35, VPS35L, VPS36, VPS37A, VPS37B, VPS37C, VPS37D, VPS39, VPS41, VPS45, VPS4A, VPS4B, VPS50, VPS51, VPS52, VPS53, VPS54, VPS72,
VPS8, VPS9D1, VRK1, VRK2, VRK3, VRTN, VSIG1, VSIG10, VSIG10L, VSIG2, VSIG4, VSIG8, VSIR, VSTM1, VSTM2A, VSTM2L, VSX1, VTA1, VTCN1, VTI1A, VTI1B, VTN, VWA1, VWA3B, VWA5A,
VWA5B1, VWA5B2, VWA7, VWA8, VWC2, VWCE, VWDE, VXN, WAC, WAPL, WARS1, WARS2, WAS, WASF1, WASF2, WASF3, WASHC2A, WASHC2C, WASHC3, WASHC4, WASHC5, WASL, WBP1, WBP11, WBP1L,
WBP2, WBP2NL, WBP4, WDCP, WDFY1, WDFY2, WDFY3, WDFY4, WDHD1, WDPCP, WDR1, WDR11, WDR12, WDR13, WDR17, WDR18, WDR19, WDR20, WDR24, WDR25, WDR26, WDR27, WDR3, WDR31, WDR33,
WDR35, WDR36, WDR37, WDR38, WDR4, WDR41, WDR43, WDR44, WDR45, WDR45B, WDR46, WDR47, WDR48, WDR49, WDR5, WDR53, WDR54, WDR55, WDR59, WDR5B, WDR6, WDR62, WDR7, WDR70, WDR73,
WDR74, WDR75, WDR76, WDR77, WDR81, WDR82, WDR83, WDR83OS, WDR86, WDR87, WDR89, WDR90, WDR91, WDR93, WDSUB1, WDTC1, WEE1, WFDC11, WFDC3, WFIKKN1, WFIKKN2, WFS1, WHAMM, WHR1, WHRN,
WIPF1, WIPF2, WIPI1, WIPI2, WIZ, WLS, WNK1, WNK2, WNK3, WNK4, WNT1, WNT10A, WNT10B, WNT11, WNT2B, WNT3, WNT4, WNT5A, WNT5B, WNT7A, WNT7B, WNT9B, WRAP53, WRAP73, WRN,
WRNIP1, WSB1, WSB2, WSCD1, WSCD2, WTAP, WTIP, WWC1, WWC2, WWC3, WWOX, WWP1, WWP2, WWTR1, XAB2, XAF1, XBP1, XDH, XIAP, XIRP1, XK, XKR5, XKR6, XKR7, XKR8,
XKR9, XPA, XPC, XPNPEP1, XPNPEP2, XPNPEP3, XPO1, XPO4, XPO5, XPO6, XPO7, XPOT, XPR1, XRCC1, XRCC2, XRCC3, XRCC4, XRCC5, XRCC6, XRN1, XRN2, XRRA1, XTBD1, XXYLT1, XYLB,
XYLT1, XYLT2, YAE1, YAF2, YAP1, YARS1, YARS2, YBEY, YBX1, YBX2, YBX3, YDJC, YEATS2, YEATS4, YES1, YIF1A, YIF1B, YIPF1, YIPF2, YIPF3, YIPF4, YIPF5, YIPF6, YIPF7, YJU2,
YJU2B, YKT6, YLPM1, YME1L1, YOD1, YPEL1, YPEL2, YPEL3, YPEL4, YPEL5, YRDC, YTHDC1, YTHDC2, YTHDF1, YTHDF2, YTHDF3, YWHAB, YWHAE, YWHAG, YWHAH, YWHAQ, YWHAZ, YY1, YY1AP1, ZAR1L,
ZBBX, ZBED1, ZBED11, ZBED3, ZBED4, ZBED5, ZBED6, ZBED8, ZBED8L, ZBP1, ZBTB1, ZBTB10, ZBTB11, ZBTB12, ZBTB14, ZBTB16, ZBTB17, ZBTB18, ZBTB2, ZBTB20, ZBTB21, ZBTB22, ZBTB24, ZBTB25, ZBTB26,
ZBTB3, ZBTB32, ZBTB33, ZBTB34, ZBTB35, ZBTB37, ZBTB38, ZBTB39, ZBTB4, ZBTB40, ZBTB41, ZBTB42, ZBTB43, ZBTB44, ZBTB45, ZBTB46, ZBTB47, ZBTB48, ZBTB49, ZBTB5, ZBTB6, ZBTB7A, ZBTB7B, ZBTB7C, ZBTB8A,
ZBTB9, ZC2HC1A, ZC2HC1C, ZC3H10, ZC3H11A, ZC3H11D, ZC3H12A, ZC3H12C, ZC3H12D, ZC3H13, ZC3H14, ZC3H15, ZC3H18, ZC3H3, ZC3H4, ZC3H6, ZC3H7A, ZC3H7B, ZC3H8, ZC3HAV1, ZC3HAV1L, ZC3HC1, ZC4H2, ZCCHC10, ZCCHC14,
ZCCHC17, ZCCHC18, ZCCHC2, ZCCHC24, ZCCHC4, ZCCHC7, ZCCHC8, ZCCHC9, ZCRB1, ZCWPW1, ZCWPW2, ZDHHC1, ZDHHC11B, ZDHHC12, ZDHHC13, ZDHHC14, ZDHHC15, ZDHHC16, ZDHHC17, ZDHHC18, ZDHHC2, ZDHHC20, ZDHHC21, ZDHHC22, ZDHHC23,
ZDHHC24, ZDHHC3, ZDHHC4, ZDHHC5, ZDHHC6, ZDHHC7, ZDHHC8, ZDHHC9, ZEB1, ZEB2, ZER1, ZFAND1, ZFAND2A, ZFAND2B, ZFAND3, ZFAND4, ZFAND5, ZFAND6, ZFAT, ZFC3H1, ZFHX2, ZFHX3, ZFP1, ZFP14, ZFP28,
ZFP3, ZFP30, ZFP36, ZFP36L1, ZFP36L2, ZFP37, ZFP41, ZFP42, ZFP57, ZFP62, ZFP64, ZFP69, ZFP69B, ZFP82, ZFP90, ZFP91, ZFP91-CNTF, ZFPL1, ZFPM1, ZFPM2, ZFR, ZFTA, ZFTRAF1, ZFX, ZFY,
ZFYVE1, ZFYVE16, ZFYVE19, ZFYVE21, ZFYVE26, ZFYVE27, ZFYVE28, ZFYVE9, ZG16B, ZGLP1, ZGPAT, ZGRF1, ZHX1, ZHX1-C8orf76, ZHX2, ZHX3, ZIC1, ZIC2, ZIC4, ZIK1, ZKSCAN1, ZKSCAN2, ZKSCAN3, ZKSCAN4, ZKSCAN5,
ZKSCAN7, ZKSCAN8, ZMAT1, ZMAT2, ZMAT3, ZMAT5, ZMIZ1, ZMIZ2, ZMPSTE24, ZMYM1, ZMYM2, ZMYM3, ZMYM4, ZMYM5, ZMYM6, ZMYND10, ZMYND11, ZMYND12, ZMYND15, ZMYND19, ZMYND8, ZNF10, ZNF100, ZNF101, ZNF106,
ZNF107, ZNF112, ZNF114, ZNF117, ZNF12, ZNF121, ZNF124, ZNF132, ZNF133, ZNF134, ZNF135, ZNF136, ZNF138, ZNF14, ZNF140, ZNF141, ZNF142, ZNF143, ZNF146, ZNF148, ZNF154, ZNF155, ZNF16, ZNF160, ZNF165,
ZNF169, ZNF17, ZNF174, ZNF175, ZNF177, ZNF18, ZNF180, ZNF181, ZNF182, ZNF184, ZNF185, ZNF189, ZNF19, ZNF195, ZNF197, ZNF2, ZNF20, ZNF200, ZNF202, ZNF205, ZNF207, ZNF208, ZNF211, ZNF212, ZNF213,
ZNF215, ZNF217, ZNF219, ZNF221, ZNF222, ZNF223, ZNF224, ZNF225, ZNF226, ZNF227, ZNF229, ZNF23, ZNF230, ZNF232, ZNF233, ZNF234, ZNF235, ZNF236, ZNF239, ZNF24, ZNF248, ZNF25, ZNF250, ZNF251, ZNF253,
ZNF254, ZNF256, ZNF257, ZNF26, ZNF260, ZNF263, ZNF264, ZNF266, ZNF267, ZNF268, ZNF273, ZNF274, ZNF275, ZNF276, ZNF277, ZNF28, ZNF280B, ZNF280C, ZNF280D, ZNF281, ZNF282, ZNF283, ZNF284, ZNF285, ZNF286A,
ZNF286B, ZNF287, ZNF292, ZNF296, ZNF3, ZNF30, ZNF300, ZNF302, ZNF304, ZNF311, ZNF316, ZNF317, ZNF318, ZNF319, ZNF32, ZNF320, ZNF321P, ZNF322, ZNF324, ZNF324B, ZNF326, ZNF329, ZNF331, ZNF333, ZNF334,
ZNF335, ZNF337, ZNF33A, ZNF33B, ZNF34, ZNF341, ZNF343, ZNF345, ZNF346, ZNF347, ZNF35, ZNF350, ZNF354A, ZNF354B, ZNF354C, ZNF358, ZNF362, ZNF365, ZNF367, ZNF37A, ZNF382, ZNF383, ZNF384, ZNF385A, ZNF385C,
ZNF391, ZNF394, ZNF395, ZNF396, ZNF397, ZNF398, ZNF404, ZNF407, ZNF408, ZNF41, ZNF410, ZNF414, ZNF416, ZNF417, ZNF418, ZNF419, ZNF420, ZNF423, ZNF425, ZNF426, ZNF428, ZNF429, ZNF43, ZNF430, ZNF431,
ZNF432, ZNF433, ZNF436, ZNF438, ZNF439, ZNF44, ZNF440, ZNF441, ZNF442, ZNF443, ZNF444, ZNF445, ZNF446, ZNF449, ZNF45, ZNF451, ZNF460, ZNF461, ZNF462, ZNF467, ZNF468, ZNF470, ZNF471, ZNF473, ZNF48,
ZNF480, ZNF484, ZNF485, ZNF486, ZNF487, ZNF488, ZNF490, ZNF491, ZNF492, ZNF493, ZNF496, ZNF497, ZNF500, ZNF501, ZNF502, ZNF503, ZNF506, ZNF507, ZNF510, ZNF511, ZNF511-PRAP1, ZNF512, ZNF512B, ZNF513, ZNF514,
ZNF516, ZNF517, ZNF518A, ZNF518B, ZNF519, ZNF521, ZNF524, ZNF525, ZNF526, ZNF527, ZNF528, ZNF529, ZNF530, ZNF532, ZNF540, ZNF541, ZNF543, ZNF544, ZNF546, ZNF547, ZNF548, ZNF549, ZNF550, ZNF551, ZNF552,
ZNF554, ZNF555, ZNF557, ZNF558, ZNF559, ZNF560, ZNF561, ZNF562, ZNF563, ZNF564, ZNF565, ZNF566, ZNF567, ZNF568, ZNF569, ZNF57, ZNF570, ZNF571, ZNF572, ZNF573, ZNF574, ZNF575, ZNF576, ZNF577, ZNF578,
ZNF579, ZNF580, ZNF581, ZNF582, ZNF583, ZNF584, ZNF585A, ZNF585B, ZNF586, ZNF587, ZNF587B, ZNF589, ZNF592, ZNF593, ZNF594, ZNF595, ZNF596, ZNF597, ZNF598, ZNF599, ZNF600, ZNF605, ZNF606, ZNF607, ZNF609,
ZNF610, ZNF611, ZNF613, ZNF614, ZNF615, ZNF616, ZNF618, ZNF619, ZNF620, ZNF621, ZNF622, ZNF623, ZNF624, ZNF625, ZNF625-ZNF20, ZNF626, ZNF627, ZNF628, ZNF629, ZNF630, ZNF638, ZNF639, ZNF641, ZNF644, ZNF646,
ZNF649, ZNF652, ZNF653, ZNF654, ZNF655, ZNF658, ZNF66, ZNF660, ZNF664, ZNF665, ZNF667, ZNF668, ZNF669, ZNF670, ZNF670-ZNF695, ZNF671, ZNF672, ZNF674, ZNF675, ZNF677, ZNF678, ZNF680, ZNF681, ZNF682, ZNF683,
ZNF684, ZNF687, ZNF688, ZNF689, ZNF69, ZNF691, ZNF692, ZNF695, ZNF696, ZNF697, ZNF699, ZNF7, ZNF70, ZNF700, ZNF701, ZNF703, ZNF705A, ZNF706, ZNF707, ZNF708, ZNF709, ZNF71, ZNF710, ZNF711, ZNF713,
ZNF714, ZNF716, ZNF717, ZNF718, ZNF721, ZNF724, ZNF726, ZNF727, ZNF728, ZNF730, ZNF736, ZNF737, ZNF738, ZNF74, ZNF740, ZNF746, ZNF747, ZNF749, ZNF750, ZNF75A, ZNF75D, ZNF76, ZNF761, ZNF763, ZNF764,
ZNF765, ZNF766, ZNF768, ZNF77, ZNF770, ZNF771, ZNF772, ZNF773, ZNF774, ZNF775, ZNF776, ZNF778, ZNF780A, ZNF780B, ZNF781, ZNF782, ZNF783, ZNF784, ZNF785, ZNF786, ZNF787, ZNF788P, ZNF789, ZNF79, ZNF790,
ZNF791, ZNF792, ZNF793, ZNF799, ZNF8, ZNF800, ZNF804A, ZNF804B, ZNF805, ZNF808, ZNF81, ZNF813, ZNF814, ZNF816, ZNF821, ZNF823, ZNF827, ZNF829, ZNF83, ZNF830, ZNF835, ZNF836, ZNF837, ZNF839, ZNF84,
ZNF841, ZNF843, ZNF844, ZNF845, ZNF846, ZNF85, ZNF850, ZNF852, ZNF853, ZNF860, ZNF862, ZNF865, ZNF875, ZNF878, ZNF879, ZNF880, ZNF888, ZNF891, ZNF90, ZNF91, ZNF92, ZNF93, ZNF98, ZNF99, ZNFX1,
ZNG1A, ZNG1C, ZNG1E, ZNHIT1, ZNHIT2, ZNHIT3, ZNHIT6, ZNRD2, ZNRF1, ZNRF2, ZNRF3, ZP3, ZPBP, ZPBP2, ZPR1, ZRANB2, ZRANB3, ZRSR2, ZSCAN1, ZSCAN10, ZSCAN12, ZSCAN16, ZSCAN18, ZSCAN2, ZSCAN20,
ZSCAN21, ZSCAN22, ZSCAN25, ZSCAN26, ZSCAN29, ZSCAN30, ZSCAN31, ZSCAN32, ZSCAN5A, ZSCAN9, ZSWIM1, ZSWIM3, ZSWIM4, ZSWIM6, ZSWIM7, ZSWIM8, ZSWIM9, ZUP1, ZW10, ZWILCH, ZWINT, ZXDB, ZXDC, ZYG11A, ZYG11B,
ZYX, ZZEF1, ZZZ3
